Hepatitis C
Homo sapiens, DisGeNET, all sources

UMLS: C0019196
Class: Disease or Syndrome

Score 0.3 or more (15):
- SCARB1 (scavenger receptor class B member 1)
- CD81 (CD81 molecule)
- CCR5 (C-C motif chemokine receptor 5)
- HFE (homeostatic iron regulator)
- IFNA2 (interferon alpha 2)
- IFNG (interferon gamma)
- RIGI (RNA sensor RIG-I)
- IFNL3 (interferon lambda 3)
- CYP2A6 (cytochrome P450 family 2 subfamily A member 6)
- CYP3A4 (cytochrome P450 family 3 subfamily A member 4)
- LPL (lipoprotein lipase)
- PTPRC (protein tyrosine phosphatase receptor type C)
- LOXL2 (lysyl oxidase like 2)
- LOX (lysyl oxidase)
- OPRM1 (opioid receptor mu 1)

Score 0.1 to 0.3 (141):
MIR181C, IFNL4, MERTK, ARG1, RTN4, GPR158, AFP, AGRP, ALB, APOB, APOE, FAS, BCL2, CAV3, CD14, CDKN1A, CDKN2A, CLDN7, CTAA1, CTLA4, CTNNB1, EGFR, EPO, FBL, F2,
GEM, CBLIF, CXCR3, GPT, HLA-A, HLA-B, HLA-C, HLA-DQA1, HLA-DRB1, HMOX1, HSF4, IFNA1, IFNA13, IFNB1, IL1B, IL2, IL4, IL6, IL7R, CXCL8, IL10, IL18, CXCL10, IRF3, ITPA,
KIR2DL3, KIR3DL1, KRAS, LDLR, LNPEP, MBL2, MTTP, MX1, NCAM2, NFE2L2, GNE, OAS1, OXTR, PAEP, SERPINB6, PIK3CA, PIK3CB, PIK3CD, PIK3CG, PPARA, PPIA, PKIB, MAPK1, EIF2AK2, PTGS2,
PTPN11, RAF1, PLAAT4, RIT2, BRD2, CCL2, CCL4, CCL5, SOAT1, SPP1, STAT1, STAT3, TGFB1, TLR2, TLR3, TLR4, TNF, TP53, UBE2B, VDR, VEGFA, VIPR1, SOCS1, TNFSF10, SOCS3,
ARTN, CLDN1, HACD1, ADIPOQ, RNF7, CAP1, SORBS1, ARHGAP26, BRD4, KIAA1549L, SLC17A5, AGO2, CD274, ERVW-1, IL22, FOXP3, TLR7, RTEL1, SDK2, MAVS, HAMP, ERVK-6, ROBO3, PNPLA3, GLT8D2,
SPATA16, GGTLC1, RBM45, BMPER, REXO1L1P, IFNL2, IFNL1, MIR7-3HG, SERPINA13P, MIR122, MIR21, OCLN, MICA, ERVK-20, LOC102724197, ERVK-32

Score below 0.1, mostly text-mined (1612):
APOA1, CASP3, CYP2D6, ESR1, FASN, HLA-DQB1, IL1A, IRS1, NCAM1, PTEN, CCL4L2, ISG15, NR1D2, IVNS1ABP, HAVCR2, TICAM1, CCL4L1, AKT1, IFNAR2, IRF7, LEP, PDCD1, PI4KA, SOS1, TRBV20OR9-2,
MBL3P, TLR8, ISYNA1, TLR9, IFIH1, SLCO6A1, PCSK9, GSTK1, ACTB, CD38, CD68, COX8A, CRP, CYP2E1, DDX3X, EIF2S1, GABPA, GGT1, IL1RN, IL7, IL12B, IL17A, IRF1, ISG20, NOS2,
SERPINA1, SRC, CDR3, EIF3A, SQSTM1, PSME3, IL21, NLRP3, TRIM69, GGTLC5P, GGTLC3, GGT2P, CCR2, GGTLC4P, BID, CASP1, MS4A1, CYP2B6, DNMT1, EGF, EIF2S3, MTOR, G6PC1, HLA-G, IFNAR1,
IL2RA, ITIH4, LGALS3BP, MT-CO2, CXCL11, SOD2, SSB, HNF1A, ABCB11, EIF2S2, PPIP5K1, KHDRBS1, CHP1, SIRT1, TBK1, CD209, GOLM1, TM6SF2, KRT20, SLC12A9, LZTR1, HM13, IFNLR1, SMIM1, MIR155,
KIR2DS2, MTCO2P12, ADAR, APC, CCND1, CLTC, DHCR24, DPP4, EPHB2, FCGR3A, FCGR3B, GTF2H1, HLA-DPB1, HNF4A, ICAM1, IGH, IL15, KIR2DL2, LGALS9, LIPA, LTA, MIP, MMP9, MTHFR, MYC,
NFKB1, NTSR1, SERPINE1, MAPK8, CXCL12, SLC4A1, TERT, THPO, HSP90B1, UROD, VIM, CNBP, CD163, DEPDC5, USP18, SEC14L2, NUP62, HAVCR1, HPGDS, TBX21, DCTN4, GOLPH3, LINC02605, ACACA, PLIN2,
AHR, C1QBP, CD9, CD19, CD27, CD28, CD86, CD40, CD40LG, CD69, CHI3L1, CPT1A, MAPK14, SLC29A1, FCN2, FOXO1, GAK, GAPDH, GZMB, HGF, HLA-DRB3, HRAS, HSP90AA1, IFIT1, IGF2,
JAK1, JUN, KIR3DS1, KRT18, LAG3, LSAMP, CD99, CXCL9, MPO, MRC1, MT1B, ABCB1, PI4KB, PPARG, MAPK3, RNASEL, SCD, SDC1, SLC2A2, SREBF1, TNFRSF1A, NR0B2, DGAT1, ATG5, BMS1,
PLIN3, TMED2, TPPP, AAK1, LAMP3, PPP2R3B, GDE1, IL17D, WDR11, RETN, AICDA, SMOC1, RSAD2, BOC, EMB, NRSN1, IL27, MIR146A, MIR223, MIR27A, LINC01672, LOC107987479, LOC110806263, H3P19, ABO,
ACTG1, AGT, ABCD1, ANGPT2, ANXA6, APOA2, APOC1, APRT, ATM, BACH1, BCL6, CASP8, CAT, CDH1, CDKN2B, CDSN, CEBPB, AP2M1, CR2, CRK, CCN2, CUX1, CYP1A1, CYP2C9, CYP27B1,
DDOST, ATN1, EIF4A1, EIF4A2, EPHA3, EPHX1, ERBB2, ESR2, FOXO3, FN1, IFI6, GCG, GPC3, GP2, UTS2R, GSK3B, HLA-E, HSPA8, IGHG3, IL10RB, IDO1, INSRR, IRF2, IRF5, KIR2DS1,
KIR3DL2, LAMP1, LEPR, SMAD3, SMAD7, MCL1, MDM2, MFAP1, MMP1, NF2, OAS2, OSBP, PCBP2, POMC, PPIB, PTBP1, RAB5A, TRIM27, RRM2, S100A9, STAT2, STAT5A, STAT5B, TAP1, TAP2,
TAPBP, TAT, TGFB2, TGFBR1, TIMP1, TLL1, TRAF6, TRIO, UBE3A, USF1, VTN, XRCC1, TRIM25, AIMP2, SLC14A2, GBF1, PER2, CLDN6, SLC28A2, DCLK1, VAPA, GRAP2, NCR1, APOBEC3B, SART3,
CLEC4M, RACK1, ATG7, IFI44, AHSA1, MASP2, SUB1, BTG3, KLRK1, MCF2L, CABIN1, RNF19A, POLDIP2, IL37, NOX4, IL23A, UGT1A7, PELI1, PTBP2, SMYD3, MBOAT7, MAP1LC3B, FAM107B, UBASH3B, PRDM6,
CYP2R1, PDIK1L, MIR125A, MIR130A, MIR182, MIR200C, MIR215, MIR221, MIR373, HYCC1, UCA1, ERVK-9, ERVK-19, AGA, ALDH2, ALPP, ANXA2, APCS, APOC3, APOH, FASLG, ARF4, BMAL1, ATHS, AXL,
BCHE, CALM1, CALM2, CALM3, CASP9, KRIT1, CCNG1, CD80, CD34, CD36, CD44, CDC42, CDKN1B, CES1, CHUK, CKB, CISH, CCR3, CCR6, ABCC2, CNR1, KLF6, CR1, ATF2, CREM,
CRHR2, CSF2, CSF3, CYP1A2, CYP2C19, CYP2D7, DCC, ACE, DCX, DDB1, DDIT3, DECR1, DHCR7, SARDH, DYNC1H1, DNMT3B, SLC26A3, EPHA2, EIF4EBP1, EIF4G1, ERN1, ETFA, EXT1, F5, PTK2B,
FAP, FBN2, FGL1, FLNA, FLNB, FOS, FOSB, FPR2, FTH1, GC, GLI3, GLP1R, GPX1, GPX2, CXCL1, GSTM1, GSTT1, GUSB, HINT1, HK2, HLA-DOB, HLA-DRB4, HMGB1, FOXA2, HPS1,
HSPA5, IFI27, IFNA6, IFNGR2, IGF1, CXCR2, IL10RA, IL12A, IL13, ILF3, IRAK1, ITGA2, ITGA2B, ITGAX, JUNB, JUND, CD82, KLRB1, KLRC1, KLRD1, KRT7, KRT19, LBP, LBR, LGALS1,
LIG4, LIPE, TACSTD2, EPCAM, MAGEA3, MCM2, MCM7, MICB, MLH1, MME, MMP2, MNAT1, MSH2, MUC1, MYD88, NUCLEOLIN, NHS, NME1, NOTCH1, NPC1, TNFRSF11B, PCBD1, ENPP2, PGF, PIK3R1,
PIK3R2, PLAU, PPP2CA, PKN2, PSMB8, RB1, RNH1, CLIP1, RTN1, RXRA, S100B, SAA1, SERPINB3, SRL, CCL3, CCL8, CCL14, SELENOP, SET, SRSF4, SHBG, SLC25A1, SLPI, SPINT1, SREBF2,
ST14, STAT4, TCF7L2, TERC, TFRC, TGFA, TIMP2, TJP1, TNFRSF1B, TP73, TPMT, TPT1, TNFSF4, SUMO1, VWF, CLIP2, XBP1, CXCR4, ULK1, AP3B1, PIAS1, USO1, OASL, BECN1, MBTPS1,
TNFRSF10A, CDK5R1, NR1I2, ARHGEF7, HSPB3, CBFA2T2, ABCG2, EIF2AK3, GDF15, EIF5B, DCAF1, HDAC9, ABCB6, NR1H3, TRIM22, IRF9, NDRG1, NXF1, CREB3, SEMA4D, MRPL28, IGF2BP1, TNFSF13B, CCL27, HPSE,
HCP5, ADAMTS13, WDHD1, DCTN3, PHB2, ATG14, PMPCA, PPP1R13B, ATRNL1, PTPN22, B3GAT1, PDLIM3, NXT1, RACGAP1, SLC40A1, RMDN1, HERC5, XRN1, DDX56, UGT1A1, PPP1R12C, MARCHF1, ATG16L1, RMDN3, NAT10,
SYBU, MYDGF, AKR1B10, KIDINS220, SEMA6A, APOBEC3G, IGAN1, FUNDC2, DHX58, TIPE2, EHMT1, CAMKMT, NANOG, ASRGL1, LPAL2, ARHGAP24, EIF2A, POLDIP3, NTPCR, SARNP, NT5C1A, TSLP, MTG1, HJV, RMDN2,
HFM1, TENT2, ARID2, TIGIT, NCR3, ASPM, MIR145, MIR148A, MIR150, MIR152, MIR196A1, MIR222, MIR224, MIR26B, MIR30A, MIR34A, MIR196B, KIR2DL5B, MIR499A, MIR483, POTEF, ZGLP1, MIR208B, H3P36, KLRC4-KLRK1,
ERVK-11, MYMX, H3P9, H3P10, SERPINA3, ABCA1, ACAT1, ACAT2, ACR, ACP2, ACTA1, ACVRL1, ADA, ADH1A, ADH1B, ADH4, AFM, AGL, AHCY, AIF1, AKT2, ALAS1, AKR1B1, AMPD1, ANGPT1,
ANXA1, APAF1, APEX1, APOC2, APOC4, ABCC6, ARF1, ARF5, STS, ATF4, RERE, ATP12A, ATP4A, ALDH7A1, ATP6V1G2, AVP, B2M, BCL2A1, BCL2L1, BCL9, OPN1SW, CXCR5, BLVRA, BMP2, BMP3,
BMP6, BMPR2, BRCA1, BST2, BTF3P11, BTN1A1, TSPO, SERPING1, C3, CAPN5, VPS51, CA2, DDR1, SLC25A20, CAD, CASP7, CAV1, RUNX3, CBLB, CCNA2, CCND2, CD1C, CD1D, CD5, CD8A,
CD8B, TNFRSF8, CD33, CD58, CD63, CDA, CDK1, CDK11B, CDK4, CDKN2C, CDKN2D, CDKN3, CEBPA, CECR, CEL, CHIT1, CIRBP, CLCN5, CLU, CMD1B, CCR1, CCR7, CNR2, COMT, CPE,
CLDN4, CPS1, CPT2, CRABP1, CRABP2, CREB1, CRY1, CRY2, CRYGD, CRYZ, CSK, CSNK1A1, CSNK1D, CSNK1G2, CSNK1G3, VCAN, NCAN, CTSB, CTSS, CX3CR1, CYBA, CYP2A7, CYP2C18, CYP3A5, CYP17A1,
CYP24A1, CYP27A1, CD55, DAPK1, DAPK3, DDX6, DHX9, DFFA, NQO1, DIAPH2, DNASE1, DPYD, DUSP1, DUSP6, E2F1, EDNRA, EDNRB, EIF2D, EFNA4, EIF4E, ELANE, ELAVL1, ELF1, ENG, EP300,
STX2, ERCC2, F2R, F9, FABP1, FABP2, ACSL3, FAT1, FBP1, FCAR, FCGR1A, FCGR2A, FCGR2B, FHIT, FKBP4, FKBP5, FOXC1, FLT1, FPR1, FUT1, FUT8, ACKR1, XRCC6, GAP43, GAS6,
GBP1, GCHFR, GCKR, GFAP, GFER, GFRA1, GNB3, GOT1, GOT2, GRB2, PDIA3, GSTM2, GSTP1, GUCY1B1, GZMH, H1-5, HABP2, HADHA, HARS1, HTT, HDAC1, NRG1, HLA-DMA, HLA-DOA, HLA-DPA1,
HLA-DQA2, HLF, HLA-F, MR1, HMBS, HMGCR, HMGCS1, HMGCS2, HMOX2, SLC29A2, HNRNPC, HNRNPD, HNRNPK, HNRNPL, HP, HPCAL1, AGFG1, HSPA1B, HSPA4, HSPB1, HSPB2, HSPG2, HTC2, HTR6, TNC,
ICAM3, ID2, IFNA4, IFNGR1, IGFALS, IGFBP1, IGFBP3, IGFBP4, IGFBP7, IL1R1, IL6R, IL6ST, IL9, IL11, IL15RA, IL16, TNFRSF9, ILF2, IMPDH2, ING2, INPPL1, INSR, IRAK2, ITGAE, ITGAL,
ITGAM, ITGB1, EIF6, ITPR3, KIR2DS3, KIR2DS4, KIT, KLRC2, KPNA1, TNPO1, KRT8, KRT14, LAIR1, RPSA, STMN1, LCK, LGALS3, LGALS4, LIF, LMO1, LPA, CYP4F3, LTBP2, LTF, LUM,
LY9, LY75, SH2D1A, MXD1, SMAD1, SMAD2, SMAD4, SMAD6, MAFD2, MAGEA4, MATK, MBP, MCM3, MCM6, MDM4, MEFV, MET, MFGE8, MIF, MKI67, MAP3K11, MMP14, MPG, ABCC1, MSH3,
MT2A, MYCN, GADD45B, MYLK, NAP1L1, NEK2, NFKB2, NFKBIB, NFKBIE, NFKBIL1, NOS3, NOTCH2, NOTCH4, NPM1, NPPB, NRAS, NRDC, OAS3, ODC1, OGG1, SIX6, P2RX4, P2RX7, PAK2, PAK3,
PRKN, PAX5, PCK2, PCNA, PCYT1A, ENPP1, POLA1, PDZK1, PECAM1, PER1, PF4, PGGT1B, ABCB4, PHB1, PIK3C2B, PIK3C3, PITX1, PKM, PLA2G1B, PLEK, PLIN1, PLXNB1, PML, PMS2, POLRMT,
PON1, POU2F1, POU5F1, PPARD, PPM1A, PREP, PRF1, PRH1, PRH2, PRIM2, PRKAA1, MAP2K1, MAP2K7, DNAJC3, PRL, PRNP, PROC, PRSS1, PRSS3, MASP1, RELN, KLK10, PSMD3, PSMD7, PSMD9,
PSMD10, PTH, PTPN2, PTPN6, PTPN7, PTX3, PVT1, PXN, RAB1A, RAB6A, RAD21, RAD23B, RAD51, RARA, RASGRF2, RBL1, RBP4, REG1A, RELA, REN, RENBP, RHEB, RNASE1, RNASE3, RNASE4,
ROBO1, RORA, RORC, ROS1, RPL17, RPS4X, RPS6, RPS6KA3, RPS27A, RRAS, S100A1, SAG, SERPINB4, CCL3L1, CCL17, CCL20, CCL21, CCL22, CX3CL1, SDC2, SDC4, SDHC, SEL1L, SFRP1, SFRP2,
SRSF5, PMEL, SLC3A2, SLC6A4, SLC6A12, SLC10A1, SLC12A3, SLCO1A2, SLC22A1, SMARCA2, SMN1, SMN2, SIGLEC1, SNCA, SNRPD1, SOD1, SOX2, SP1, SPINK1, SPRR2A, SRD5A2, SRY, TRIM21, SST, ST13,
STAT6, STAU1, AURKA, STX4, SULT2A1, SURF4, SYK, SYT1, ADAM17, TBP, TERF2, TFF3, TFR2, TGM2, THBS1, THOP1, TIMP4, TM7SF2, TMSB4X, TNFAIP6, TOP1, TOP2A, TOP3A, TPO, TPR,
TRAF2, HSP90B2P, TRPC5, TULP1, TWIST1, TXN, TYK2, UBC, UBA7, UCHL1, SLC35A2, UGT1A, VCP, VLDLR, VRK1, WAS, WEE1, WNT1, WNT5A, WRN, XRCC3, XRCC5, YWHAZ, ZAP70, ZNF185,
DNALI1, IL1R2, MAPKAPK3, RAB7A, DDX39B, NELFE, ARHGEF5, USP11, BAP1, STX7, RECK, CAVIN2, DUSP11, DHX16, OGT, IFITM1, MAPKAPK5, PLA2G4C, TP63, AOC3, NUMB, IRS2, PEA15, ABCC3, TNFRSF25,
RIOK3, TNFRSF10B, IL36R, CES2, NRP2, HDAC3, PROM1, PER3, IER3, FUBP1, DDX18, TIMELESS, RAB29, CH25H, PIAS2, FCGR2C, HGS, ARHGEF2, AURKB, VAPB, IL32, AIMP1, PDLIM7, GPR55, PPIG,
ZFYVE9, TGFBRAP1, NTN1, GSTO1, GGPS1, TBPL1, GOSR1, CLOCK, RBM39, PITPNM1, SEC24C, SDC3, EDEM1, TOX, PCLAF, RAPGEF5, SPATA2, TRIM14, FARP2, DDX46, MFN2, USP15, MVP, NR1I3, HNRNPDL,
IL18BP, ENAM, LRPPRC, OPTN, BCAP31, G3BP1, TNK2, DDX39A, KLRG1, RABEPK, IGSF6, CDK2AP2, SIGMAR1, RTN3, LANCL1, CRISP3, AKR1A1, TLR6, TUBA1B, BTN3A3, PIAS3, NDC80, CPQ, IFITM3, TOMM40,
CIB1, ZNRD2, CXCL13, PDLIM5, ERLIN1, PDPN, RAD51AP1, SPINT2, CELF1, CXCR6, CD226, DCTN6, EBP, PTGES3, KDM5B, PPARGC1A, STARD3, TOMM34, RAB40B, EBNA1BP2, TMED10, RAB32, IMMT, SLC27A4, SLC27A2,
IL24, GTF2A1L, STON1, PIM2, RPP14, BTN3A2, SLC7A9, NUDT3, RASSF1, RNF139, PACSIN2, SNF8, SLCO2B1, CD300A, GABARAP, XRN2, CARD8, MMRN1, RAB18, DKK1, TPX2, CNOT1, KDM1A, SMG1, ERC1,
KIF1B, TBC1D9, ARHGEF9, LARP1, GPR161, QPRT, CD2AP, PPP1R15A, OSBP2, FKBP8, IFIT5, SHC2, FBXL2, PART1, KRT23, LDLRAP1, PHGDH, IL1RAPL2, GALNT8, HSPB8, AGO1, IL36RN, HBP1, ATP2C1, SND1,
NAAA, VPS4A, TNFRSF21, TNRC6A, UBE2S, SGSM3, IGHV4-59, IGHV3-52, IGHV1-69, IGHV1-3, IGKV3-20, LAMTOR2, MRPS18B, FLVCR1, PYCARD, BRD7, NPC1L1, HILPDA, IL19, IL20, IGK, TRAT1, TMED5, TMED7, HDDC2,
NDUFA13, CHCHD2, JPT1, GP6, GLTP, MARCHF2, PLA1A, CRLF3, DDX41, UBE2J1, DCDC2, NCKIPSD, CINP, AZIN1, SF3B6, PPIL1, GHRL, CD244, ERAP1, ZFYVE1, POLE3, TREM1, SMOX, CRLS1, FEV,
AHI1, DYM, SIDT1, NSUN2, RNF125, ODR4, UCKL1, TMEM132A, TUG1, MED9, WRAP53, ARL8B, ADI1, FBXW7, DDX19A, LAPTM4B, IMPACT, VAC14, ATF7IP, HHAT, IFT122, TDP1, USE1, HDAC8, APOM,
CTNNBL1, BCCIP, ZC3HAV1, UGGT1, BMAL2, CMC2, CHPT1, KMT5AP1, SALL4, KIR2DL5A, RPTOR, KLHL1, TNRC6C, SPG16, TRIB3, ZNF410, SCAF1, HPSE2, GAS5, SLC28A3, SMOC2, COP1, HHIP, GORASP1, YTHDC2,
PINK1, ACD, WNK1, UBE2Z, GGCT, FTO, MAPKAP1, EFL1, NEIL1, NLRX1, SUV39H2, LPCAT1, ZC3H12A, EDEM3, ULBP1, PDCD1LG2, MPIG6B, APOL3, SETD7, NUAK2, TRIM56, RAB1B, FCRL4, RILP, BCL2L12,
SESN2, MIXL1, KAT8, ASCC2, MAP1LC3A, ZGPAT, DGAT2, CREB3L3, SPSB2, ALG10, ITPRIP, DNAJC5B, WNT3A, UNC5A, MTDH, SPECC1, NEURL3, IGSF8, CAVIN3, IL17F, CDCA5, CARD16, PGLYRP2, OSBPL1A, CYCSP25,
TBC1D20, TAF8, AP1S3, CD200R1, NCOA7, RSS, VTI1A, CD300LF, APCDD1, IL23R, PLB1, BTLA, LIX1, SLC30A8, CLEC4C, CRTC2, MED19, RBM24, NEIL2, CASC2, PTF1A, OR10A4, CAVIN1, TMED10P1, STON1-GTF2A1L,
IFNE, RAB7B, ARMH1, STING1, HSD17B13, IRGM, TICAM2, TBPL2, SMIM10L2A, MYO18A, LINC01194, MIRLET7B, MIRLET7C, MIRLET7G, MIR101-1, MIR126, MIR130B, MIR134, MIR136, MIR149, MIR17, MIR185, MIR188, MIR192, MIR19A,
MIR20A, MIR200A, MIR200B, MIR204, MIR216A, MIR217, MIR25, MIR27B, MIR29A, MIR29B1, MIR29B2, MIR301A, MIR30B, MIR34B, MIR93, MIR98, MIR99A, PLIN5, MIR335, MIR345, ERVK-7, MIR375, MIR425, MIR491, MIR511,
MIR146B, MIR494, MIR501, MIR503, ERVK-8, POU5F1P3, SMIM10L2B, POU5F1P4, NORAD, PRB2, RUMY2, H3P38, MIR619, MIR629, MIR636, KRT8P3, RUMY1, MIR758, RNA28SN5, HOTAIR, MIR147B, MIR216B, MIR942, MIR885, EGOT,
SOD2-OT1, SYCE1L, CD24, CASC11, H3P20, MIR1247, MIR1231, MIR1304, TMED7-TICAM2, MIR3648-1, LY75-CD302, RPL17-C18orf32, APOC4-APOC2, ERVK-10, ERVK-21, PARTICL, ERVK-18, HEIH, ERVK-25, ERVK-24, SAMMSON, SEMA3B-AS1, LOC102723407, LOC102724971, UPK3B,
CERNA3, CREST1, CREST2, RN7SL263P, MCS+9.7, H3P13, H3P8, H3P17, H3P23, H3P24, H3P28, H3P11
